# ELF2 (E74 like ETS transcription factor 2)

Organism: Homo sapiens
Source: ChEA3 tissue library, fibroblast
Content: genes co-expressed with the factor in samples of this tissue

Co-expressed genes (300):
ZRANB3, FGF13, LYZ, PRR27, LGSN, RPAP2, ZNF808, ZGRF1, OLA1P3, ZFP14, TNFSF14, EID2B, PYHIN1, CA5A, LA16C-431H6.6, SYDE2, LRIG2, CFAP69, CATSPER2, ZNF785, TVP23C, FAM221A, GTF2IP7, KCNN1, TLR10,
KLRD1, PNLIPP1, EPC1, CCDC125, FRRS1L, FAM228B, HERC2P9, SMAD2, MEFV, QTRT2, PRAM1, PHLPP2, FAM135A, INPP5B, SLC44A4, USP9YP4, NOL9, IKZF3, NCR1, SFT2D2, ABCC6, RP11-310N16.1, HOOK3, CCDC122, ASTN2,
PCDHB9, ZSCAN25, LRRC37A2, MBD5, ZCCHC8, ACTR3C, ZNF788P, C2orf92, RPS13P2, KMT2C, NOPCHAP1, SLC36A3, DISP2, SYTL4, RPS6KA5, LYPD5, SCAI, ZNF215, SPATA21, CEP76, IL2RG, RASSF9, AC019109.1, PTCHD1, ZBTB37,
HELB, KLK2, PCDHA4, SMG1P1, TRIM2, PAXIP1, UBE2Q2P1, PDE1B, VPS13B, CHD2, GMEB1, NOS1, ZNF814, ASB18, GATAD1, NBPF26, ORC4, ADRA1A, AGBL4, RP11-437B10.1, AGO3, ATAD2B, ATP1B4, LCA5L, JRK,
CARF, AGO4, RP11-307A17.2, AP000769.1, HPSE, VSIG1, APOBEC3G, REL, BEND2, XRN1, TCF4, TRIM52, TSLIG3C, APOL6, CX3CL1, ALG11, GPR37L1, KCNB1, PTP4A2, RP11-741G21.1, MIPOL1, AC156455.2, ZNF264, ABHD18, TXNP2,
ZNF587, RP11-567M21.3, ZNF8, LDLRAD1, CASP10, ODF2L, UBN2, LCN15, POLR2J3, ADAMTSL3, ZNF567, ZNF506, EMC3-AS1, KIAA1328, RP11-624J6.2, KANSL1, BDH1, AGAP12P, CTD-2554C21.2, CFLAR, PAICSP1, ETF1P2, WEE1, FTLP6, WHAMMP3,
RSRC2, FRK, RP11-88H1.1, AL590235.1, RP11-809N15.3, SMG1, SLC26A8, RP11-144C15.2, INTU, MORN3, ACOT11, FSIP2, RP11-153I24.5, LRCH3, CXCR2, TIGD1, GNE, MTATP6P27, RP11-480I12.9, SPN, RP11-147I3.1, LRRC49, SACK1F, AC079305.5, IQANK1,
KRT18P37, ACTL11P, ACTG1P23, ONECUT3, ZNF562, EPB41L4A, RP3-340B19.2, PRRG4, SYTL1, RAB6C, LAMP3, ZNF345, HSPE1P10, METTL2B, ZNF549, PLEKHA5, RP11-346I3.2, C2orf81, RIT1, ZBTB8A, ANKDD1A, TSC22D2, HAPSTR1, ZNF850, GOLGA8R,
AC017081.1, AC017081.3, HELZ, GPR82, LRRC57, FTLP2, CLPX, SLC2A5, FAM197Y3, TMEM168, WHAMMP2, YBX1P3, SMIM43, ZNF639, GATD1, MAB21L3, TMEM266, HNRNPA1P67, ATP6V0A2, ZNF793, CCDC144BP, YWHAQP5, RPS6KL1, POMK, RASGRP4,
TAF8, TUT4, RILPL1, HIVEP1, DIS3L, COX6A1P3, RP11-346C16.4, CASP16P, ZNF280D, ABHD1, CCDC30, CEACAM8, NRDE2, FAM197Y7, GRM1, TMPRSS11BNL, SMG1P3, ZNF529, MTND2P12, CEP295, RP11-124D2.7, MYLK3, ADGRG2, BRWD1, FTO,
TNPO3, SYNJ2BP, MDM4, CALN1, TERB1, VDAC1P4, CEP95, TRPM8, EYS, TSSC2, ZNF37BP, ZC3H6, SHPRH, A2ML1, ZNF177, ENOSF1, PLA2G2D, RP11-15G8.1, GYG2P1, CCDC69, HAMP, AC008810.1, AL135745.1, CSPG4P12, RP11-454F8.2,
FAM241A, NAIP, KLC4, NKTR, LINC02210, ATCAY, KIN, SYNE4, L2HGDH, TMEM212, IRGQ, MAGI2, KLK10, BTF3P8, RP11-96C23.11, RP11-365F18.3, SH2D3A, CROCCP3, BPTF, ZNF844, BLOC1S6, CFAP92, CHD6, SHROOM4, L3MBTL1
